Organism: Homo sapiens
Source: miEAA, miRTarBase mature

microRNAs (6):
- hsa-miR-105-3p
- hsa-miR-130b-5p
- hsa-miR-6877-3p
- hsa-miR-6819-3p
- hsa-miR-7109-3p
- hsa-miR-4753-3p

microRNA set: CBLN2
